PMC5819906 F6
Homo sapiens, Enrichr library PFOCR Pathways 2023

Study: PMC5819906
Set type: genes read from a pathway figure of a published paper
Resource: https://pfocr.wikipathways.org/

Genes (9):
BAD, FAS, FOXO1, INS, INS2, INSR, MTOR, RHEB, TSC2
